esophageal squamous cell carcinoma cell line
Homo sapiens, Harmonizome dataset TISSUES Text-mining Tissue Protein Expression Evidence Scores

Set type: tissue
Association: protein-tissue associations from automated text-mining of biomedical literature
Measurement: association by text-mining

Genes (128):
- VPS35L (VPS35 endosomal protein sorting factor like)
- NAA10 (N-alpha-acetyltransferase 10, NatA catalytic subunit)
- TNRC6C (trinucleotide repeat containing adaptor 6C)
- CFAP251 (cilia and flagella associated protein 251)
- LDOC1 (LDOC1 regulator of NFKB signaling)
- RASSF10 (Ras association domain family member 10)
- DCAF1 (DDB1 and CUL4 associated factor 1)
- KDM4C (lysine demethylase 4C)
- FNBP1 (formin binding protein 1)
- MMP21 (matrix metallopeptidase 21)
- EGFR (epidermal growth factor receptor)
- KDM4B (lysine demethylase 4B)
- RASSF1 (Ras association domain family member 1)
- MIR185 (microRNA 185)
- ARHGAP5 (Rho GTPase activating protein 5)
- PLCE1 (phospholipase C epsilon 1)
- CBR3 (carbonyl reductase 3)
- CCND1 (cyclin D1)
- SIAE (sialic acid acetylesterase)
- RARB (retinoic acid receptor beta)
- DOCK8 (dedicator of cytokinesis 8)
- FSCN3 (fascin actin-bundling protein 3)
- CDK6 (cyclin dependent kinase 6)
- TMEFF2 (transmembrane protein with EGF like and two follistatin like domains 2)
- FSCN2 (fascin actin-bundling protein 2, retinal)
- GCAT (glycine C-acetyltransferase)
- GPR39 (G protein-coupled receptor 39)
- CLDN6 (claudin 6)
- CENPF (centromere protein F)
- CAPN10 (calpain 10)
- FHIT (fragile histidine triad diadenosine triphosphatase)
- MMP26 (matrix metallopeptidase 26)
- XAF1 (XIAP associated factor 1)
- PTK6 (protein tyrosine kinase 6)
- MIR10B (microRNA 10b)
- ABCC5 (ATP binding cassette subfamily C member 5)
- S1PR5 (sphingosine-1-phosphate receptor 5)
- MDC1 (mediator of DNA damage checkpoint 1)
- HOXA13 (homeobox A13)
- SCGB1D1 (secretoglobin family 1D member 1)
- TDG (thymine DNA glycosylase)
- FABP5 (fatty acid binding protein 5)
- DSC2 (desmocollin 2)
- TP53 (tumor protein p53)
- PCCA (propionyl-CoA carboxylase subunit alpha)
- FSCN1 (fascin actin-bundling protein 1)
- DGCR8 (DGCR8 microprocessor complex subunit)
- C19orf48P (chromosome 19 open reading frame 48, pseudogene)
- CDH1 (cadherin 1)
- DROSHA (drosha ribonuclease III)
- CDKN1A (cyclin dependent kinase inhibitor 1A)
- FLOT1 (flotillin 1)
- MTA1 (metastasis associated 1)
- CCNA1 (cyclin A1)
- TFPI2 (tissue factor pathway inhibitor 2)
- ID4 (inhibitor of DNA binding 4)
- NDN (necdin, MAGE family member)
- DNMT1 (DNA methyltransferase 1)
- S1PR3 (sphingosine-1-phosphate receptor 3)
- CAPNS1 (calpain small subunit 1)
- DSC3 (desmocollin 3)
- CDH13 (cadherin 13)
- ARF1 (ARF GTPase 1)
- MTOR (mechanistic target of rapamycin kinase)
- ME3 (malic enzyme 3)
- RRM1 (ribonucleotide reductase catalytic subunit M1)
- WNT2 (Wnt family member 2)
- SFRP2 (secreted frizzled related protein 2)
- RNGTT (RNA guanylyltransferase and 5'-phosphatase)
- PDCD4 (programmed cell death 4)
- FBN2 (fibrillin 2)
- S1PR2 (sphingosine-1-phosphate receptor 2)
- GPX2 (glutathione peroxidase 2)
- MAP1LC3B (microtubule associated protein 1 light chain 3 beta)
- ALDH1A1 (aldehyde dehydrogenase 1 family member A1)
- ANO1 (anoctamin 1)
- MMP7 (matrix metallopeptidase 7)
- SIX1 (SIX homeobox 1)
- PEBP1 (phosphatidylethanolamine binding protein 1)
- ADO (2-aminoethanethiol dioxygenase)
- RIPK1 (receptor interacting serine/threonine kinase 1)
- RNF8 (ring finger protein 8)
- CASP3 (caspase 3)
- SOD2 (superoxide dismutase 2)
- SPHK1 (sphingosine kinase 1)
- FBXO32 (F-box protein 32)
- NOTCH1 (notch receptor 1)
- S1PR1 (sphingosine-1-phosphate receptor 1)
- ANXA5 (annexin A5)
- IGFBP3 (insulin like growth factor binding protein 3)
- ATG5 (autophagy related 5)
- BMP6 (bone morphogenetic protein 6)
- BIRC5 (baculoviral IAP repeat containing 5)
- NCR1 (natural cytotoxicity triggering receptor 1)
- ATF3 (activating transcription factor 3)
- YY1 (YY1 transcription factor)
- PARP1 (poly(ADP-ribose) polymerase 1)
- MIR21 (microRNA 21)
- DICER1 (dicer 1, ribonuclease III)
- NOTCH3 (notch receptor 3)
- ERBB2 (erb-b2 receptor tyrosine kinase 2)
- SMAD4 (SMAD family member 4)
- MECOM (MDS1 and EVI1 complex locus)
- KLF10 (KLF transcription factor 10)
- PCLAF (PCNA clamp associated factor)
- FGF7 (fibroblast growth factor 7)
- KRAS (KRas proto-oncogene, GTPase)
- LAP3 (leucine aminopeptidase 3)
- FGFR2 (fibroblast growth factor receptor 2)
- FASLG (Fas ligand)
- HRAS (HRas proto-oncogene, GTPase)
- S100A4 (S100 calcium binding protein A4)
- HSPA8 (heat shock protein family A (Hsp70) member 8)
- RELN (reelin)
- GSTM2 (glutathione S-transferase mu 2)
- CYP2C9 (cytochrome P450 family 2 subfamily C member 9)
- CCL20 (C-C motif chemokine ligand 20)
- TBX1 (T-box transcription factor 1)
- HPGDS (hematopoietic prostaglandin D synthase)
- SP1 (Sp1 transcription factor)
- CDX2 (caudal type homeobox 2)
- GSTA4 (glutathione S-transferase alpha 4)
- AKT1 (AKT serine/threonine kinase 1)
- KLRK1 (killer cell lectin like receptor K1)
- KRT14 (keratin 14)
- CXCL9 (C-X-C motif chemokine ligand 9)
- H2AX (H2A.X variant histone)
- XIAP (X-linked inhibitor of apoptosis)
